Gene set: MP:0003103 liver degeneration
Species: Mus musculus
Database: Enrichr library MGI Mammalian Phenotype 2017
Set type: genes associated with a phenotype

Genes (20):
Dph1, Efemp1, Ercc1, Gnmt, Ikbkb, Il6, Lrp1, Nr1h3, Nr1h4, Pex7, Phyh, Proc, Rb1cc1, Rela, Rigi, Socs1, Spta1, Srsf10, Tbk1, Txnip
